Organism: Drosophila melanogaster
Source: Alliance of Genome Resources disease annotations
Evidence codes: IEA electronic annotation

Associated genes (1):
- CG17841 (uncharacterized protein): implicated via orthology, IEA based on TLCD3B (Hsa), Tlcd3b (Mmu)

Disease: cone-rod dystrophy 22
A cone-rod dystrophy that is characterized by loss of central vision due to cone photoreceptor degeneration, with onset of symptoms ranging from the first to fifth decades of life and that has material basis in homozygous mutation in the TLCD3B gene on chromosome 16p11.
Identifier: DOID:0081448
Synonyms: CORD22
Parent terms: is a cone-rod dystrophy; is a autosomal recessive disease
